Organism: Homo sapiens
Source: Harmonizome dataset PFOCR Pathway Figure Associations 2023
Set type: pathway

Genes (8):
- NOTCH1 (notch receptor 1)
- PTEN (phosphatase and tensin homolog)
- HES1 (hes family bHLH transcription factor 1)
- FBXW7 (F-box and WD repeat domain containing 7)
- MYC (MYC proto-oncogene, bHLH transcription factor)
- MAML1 (mastermind like transcriptional coactivator 1)
- MAX (MYC associated transcriptional regulator X)
- MTOR (mechanistic target of rapamycin kinase)

Gene list: PMC2577004__F1
Oncogenic NOTCH1 control of MYC and PI3K: challenges and opportunities for anti-NOTCH1 therapy in T-ALL (Pathway Figure Optical Character Recognition, )
Study: PMC2577004
Link: https://pfocr.wikipathways.org/figures/PMC2577004__F1.html
